cellular response to acetylcholine
Macaca mulatta, Gene Ontology annotations

Any process that results in a change in state or activity of a cell (in terms of movement, secretion, enzyme production, gene expression, etc.) as a result of an acetylcholine stimulus.

Identifier: GO:1905145
Parent terms: is a cellular response to nitrogen compound; is a cellular response to oxygen-containing compound; is a response to acetylcholine
Child terms with annotated genes: acetylcholine receptor signaling pathway (38)
Aspect: biological process
Evidence codes: IEA electronic annotation

Genes annotated directly (1):
- ATP2B4 (ATPase plasma membrane Ca2+ transporting 4): involved in, IEA

Further genes annotated to more specific terms (38):
- LOC100427419 (lymphocyte antigen 6G6e)
- CHRNG (cholinergic receptor nicotinic gamma subunit)
- CHRM5 (cholinergic receptor muscarinic 5)
- HRH3 (histamine receptor H3)
- RGS10 (regulator of G protein signaling 10)
- CHRNE (cholinergic receptor nicotinic epsilon subunit)
- CHRM2 (cholinergic receptor muscarinic 2)
- ITPR1 (inositol 1,4,5-trisphosphate receptor type 1)
- LOC719678
- CHRNA1 (cholinergic receptor nicotinic alpha 1 subunit)
- CHRNA6 (cholinergic receptor nicotinic alpha 6 subunit)
- LY6H (lymphocyte antigen 6 family member H)
- CHRNA7 (cholinergic receptor nicotinic alpha 7 subunit)
- CHRNA4 (cholinergic receptor nicotinic alpha 4 subunit)
- CHRM3 (cholinergic receptor muscarinic 3)
- CHRNA9 (cholinergic receptor nicotinic alpha 9 subunit)
- PSCA (prostate stem cell antigen)
- CHRNA2 (cholinergic receptor nicotinic alpha 2 subunit)
- CHRM1 (cholinergic receptor muscarinic 1)
- LYNX1 (Ly6/neurotoxin 1)
- A0A5F7ZDP3
- PLCB1 (phospholipase C beta 1)
- CHRNB1 (cholinergic receptor nicotinic beta 1 subunit)
- LY6G6F (lymphocyte antigen 6 family member G6F)
- CHRNA10 (cholinergic receptor nicotinic alpha 10 subunit)
- CHRNB4 (cholinergic receptor nicotinic beta 4 subunit)
- HRH4 (histamine receptor H4)
- PRKCB (protein kinase C beta)
- CHRNB3 (cholinergic receptor nicotinic beta 3 subunit)
- SLURP2 (secreted LY6/PLAUR domain containing 2)
- GNA11 (G protein subunit alpha 11)
- CHRNA3 (cholinergic receptor nicotinic alpha 3 subunit)
- CHRNA5 (cholinergic receptor nicotinic alpha 5 subunit)
- CHRM4 (cholinergic receptor muscarinic 4)
- CHRNB2 (cholinergic receptor nicotinic beta 2 subunit)
- LYPD1 (LY6/PLAUR domain containing 1)
- OPRM1 (opioid receptor mu 1)
- CHRND (cholinergic receptor nicotinic delta subunit)
